# Nfia (nuclear factor I/A) (part 1 of 4)

Organism: Mus musculus
Source: UniBind robust binding sites
Method: ChIP-seq peaks with a well-placed motif match, within 1000 bases of a transcription start site; from most of the collection's experiments

Genes with a site, most supported first (9391):
Pcmtd1, Mybl1, Ncoa2, Lactb2, Terf1, Rdh10, Rpl7, Eloc, D030040B21Rik, Fam135a, Gm37580, Lmbrd1, Imp4, Vma22, Gm38049, Cnnm4, Ankrd39, Unc50, Coa5, Gm16151, Tbc1d8, Il1r1, Tpp2, Bivm, Cavin2,
Gls, Nemp2, Inpp1, Ormdl1, Pms1, Gm28778, Asnsd1, Gm28551, Asdurf, Pgap1, Coq10b, ENSMUSG00000103030, Mettl21a, Gm28982, Ccnyl1, 2810408I11Rik, Rpe, Kansl1l, Pnkd, Gm29358, Rnf25, Stk36, Abcb6, Ankzf1, Atg9a,
Dnpep, Farsb, Irs1, Nucleolin, ENSMUSG00000073627, Ptma, Gigyf2, Usp40, Agap1, Lrrfip1, Ilkap, Per2, Dusp28, Capn10, Gpr35, Pask, Ppp1r7, Hdlbp, Dtymk, Ing5, Macir, Gm53038, Pam, Relch, Pign,
Zcchc2, Gm7160, Kdsr, Dsel, Steap3, ENSMUSG00000101386, Slc35f5, Pfkfb2, Gm29427, Srgap2, Fam72a, Atp2b4, Adipor1, Ube2t, Nav1, Tmem9, ENSMUSG00000097113, Zbtb41, Ivns1abp, ENSMUSG00000100954, 1700025G04Rik, Rgl1, Arpc5, Gm9530, Cep350,
ENSMUSG00000102833, Tor1aip1, Tor1aip2, Cop1, Zbtb37, Gas5, Gm26224, Gorab, Gm29500, Slc19a2, Mpzl1, Tada1, Sdccag8, Cep170, Adss2, Psen2, Gm31728, Lbr, Degs1, Trp53bp2, ENSMUSG00000073482, Gm37542, Atf3, Gm16897, Akap12,
Fbxo5, Mtrf1l, Shprh, Adgrg6, Cited2, Ccdc28a, ENSMUSG00000096977, Tnfaip3, Ifngr1, Ahi1, Arhgap18, Echdc1, ENSMUSG00000110830, Trmt11, Hey2, Rwdd1, Gm48045, Nt5dc1, Cdk19, ENSMUSG00000090708, Snx3, Sec63, Atg5, Prep, Dcbld1,
Cep85l, Gm47641, LOC100504180, Lims1, Ddit4, Lrrc20, Aifm2, Hk1, Hk1os, Slc25a16, Jmjd1c, Egr2, Ado, Rhobtb1, A930033H14Rik, Cdk1, Pcbp3, Pofut2, Gm10941, Cfap410, Pfkl, Agpat3, Gm47992, Ptbp1, Mbd3,
Csnk1g2, Mob3a, Izumo4, Oaz1, Eef2, Dapk3, Hmg20b, Fzr1, Mir1191b, Hcfc2, ENSMUSG00000054027, Gas2l3, Nr2c1, Ube2n, Btg1, E2f7, Osbpl8, Bbs10, Frs2, Nup107, Helb, ENSMUSG00000112716, Msrb3, ENSMUSG00000086522, Xpot,
Ppm1h, Lrp1, Gls2, Stat2, ENSMUSG00000088393, Ormdl2, Sarnp, Bloc1s1, Slc35e4, Tbc1d10a, Ascc2, Pold2, Ogdh, Ccm2, Gm24000, Hus1, Actr2, Rab1a, Slc1a4, B3gnt2, Commd1, Commd1b, Sanbr, Rel, Ccdc88a,
Snrnp25, Ubtd2, Fbxw11, Npm1, Pank3, Ccng1, Pwwp2a, Mgat1, Cnot6, Canx, Ppp2ca, ENSMUSG00000093006, Hspa4, Aff4, Uqcrq, Mir7671, Carinh, Slc22a4, Fnip1, Lyrm7, G3bp1, Rnf187, Iba57, Cops3, Rai1,
4930412M03Rik, Aldh3a2, Adora2b, Trim16, Pmp22, ENSMUSG00000085532, Cyb5d1, Naa38, Tnfsf13, Gabarap, Spag7, Rpain, Nup88, Dhx33, Derl2, Mis12, Med31, 4930563E22Rik, Rpa1, Smyd4, Ywhae, Nxn, Abr, Nufip2, Myo18a,
Pipox, Flot2, Fam222b, Rab34, Pigs, Lgals9, Cdk5r1, Lhx1, Mrm1, Mir5110, Vmp1, Ptrh2, Cltc, Ypel2, Gdpd1, Ska2, Prr11, Mtmr4, Akap1, Dgke, Spag9, Tob1, Slc35b1, Gm29477, Gngt2,
ENSMUSG00000085578, 4833417C18Rik, Ube2z, Nfe2l1, Kpnb1, Arhgap23, ENSMUSG00000085586, ENSMUSG00000093004, Rapgefl1, Igfbp4, Smarce1, Eif1, Jup, P3h4, Rab5c, Stat5a, Stat3, Cavin1, Naglu, Rpl27, Nbr1, Brca1, Tmub2, Gpatch8, Map3k14,
ENSMUSG00000078635, Plekhm1, Kansl1, Map3k3, Sumo2, Tmem94, Unk, Mrpl38, Acox1, Ten1, Ubald2, Socs3, Usp36, Mir1932, Slc38a10, ENSMUSG00000085636, Narf, Fn3krp, Metrnl, Rab10os, Laptm4a, Rdh14, Trib2, ENSMUSG00000097580, Gm48558,
Odc1, Gm49326, Adam17, Gm49586, Sh3yl1, Acp1, Hbp1, Prkar2b, Atxn7l1, Snx13, Arl4a, Arl4aos, Ifrd1, Gm7008, Mir1938, Dock4, Zfp277, Strn3, Sptssa, Nfkbia, Trappc6b, Jkamp, L3hypdh, Hif1a, Max,
Fut8, ENSMUSG00000112150, ENSMUSG00000097729, Exd2, Dpf3, Aldh6a1, Lin52, Ttll5, Erg28, Sptlc2, Slirp, ENSMUSG00000079036, Gm10432, Rps6ka5, Dglucy, Itpk1, Ubr7, Gm20604, Gon7, Gm28051, Ddx24, Ccnk, Setd3, Ccdc85c, Cyp46a1,
Mir3071, Mir136, Cdc42bpb, Eif5, Brf1, 9230104M06Rik, Crip2, Tedc1, Esyt2, Gm48079, Gdi2, ENSMUSG00000053499, Idi1, Gm48574, Gtpbp4, Larp4b, Lyst, B3galnt2, Mplkip, Sugct, ENSMUSG00000082396, Abt1, H1f2, Gmnn, Sox4,
Cdkal1, Foxc1, Wrnip1, Eci2, Gfod1, Sirt5, 5033430I15Rik, Atxn1, 4930471G24Rik, Id4, ENSMUSG00000097375, Gm37238, Cks2, Gadd45g, Fam193b, Ercc6l2, Zfp369, Zfp712, ENSMUSG00000114516, Srd5a1, Nsun2, Sdha, Ccdc127, Erap1, Rhobtb3,
Rfesd, Arrdc3, Polr3g, Mblac2, ENSMUSG00000089940, Tmem167, Xrcc4, Ssbp2, Zfyve16, Wdr41, Hmgcr, Fcho2, Tnpo1, Rad17, ENSMUSG00000052293, ENSMUSG00000078941, Pik3r1, Ppwd1, Cenpk, Adamts6, Gm15287, Il6st, Mtrex, Dhx29, Hmgcs1,
Pdhb, Ptprg, Adk, Kat6b, Gm32307, Arf4, ENSMUSG00000090861, Pde12, ENSMUSG00000096052, Mir7672, Tasor, Glt8d1, Spcs1, Bap1, Phf7, Capn7, Dph3, Oxnad1, Gmfb, Mapk1ip1l, ENSMUSG00000114977, Lgals3, Dlgap5, Atg14, ENSMUSG00000115571,
Rnase10, Dad1, Abhd4, Tm9sf1, Gm49747, Mdp1, Mphosph8, Btf3-ps18, Cryl1, Eef1akmt1, 1700039M10Rik, Dleu2, Gm37820, Fdft1, Bnip3l, Kctd9, Cdca2, Chmp7, Tsc22d1, Serp2, Vwa8, Naa16, Diaph3, Tdrd3, Cln5,
Fbxl3, Mycbp2, Rap2a, Tmtc4, Oxct1, ENSMUSG00000087221, Rpl37, Prkaa1, Osmr, Nup155, Zfp622, Trio, Cpq, Laptm4b, Rnf19a, Gm34529, Klf10, Azin1, Gm49077, Zfpm2, Eny2, Nudcd1, Rad21, Tbc1d31, Zhx1,
Gm29394, Atad2, ENSMUSG00000098308, ENSMUSG00000099295, Chrac1, Dennd3, Mroh1, Fbxl6, Slc52a2, Commd5, ENSMUSG00000116413, Ift27, Gm49694, Tst, Mpst, Cdc42ep1, Lgals1, Pla2g6, Sun2, Gm16576, Cbx6, Npcd, Atf4, Mrtfa, 4930483J18Rik,
Ep300, ENSMUSG00000080527, ENSMUSG00000103520, Tef, Gm17597, Aco2, Phf5a, Polr3h, Ndufa6, Tspo, Nup50, 5031439G07Rik, Lncppara, Dennd6b, Sbf1, Slc2a13, Gm49173, Scaf11, Senp1, ENSMUSG00000097150, Ddx23, Troap, Gm34284, Mcrs1, 1700120C14Rik,
Cers5, Slc11a2, Gm5475, Csrnp2, Fignl2, Spryd3, Zfp740, Rarg, Sp1, Gm4544, Atp5mc2, Mir688, Cbx5, Mir148b, Itga5, Cdip1, Ubald1, Glyr1, Ubn1, Carhsp1, Hapstr1, Dexi, Zc3h7a, A930007A09Rik, Snai2,
2610318N02Rik, Mir301b, Sdf2l1, Ccdc116, Ydjc, Crkl, ENSMUSG00000116777, Dgcr8, ENSMUSG00000087556, Hira, Mrpl40, Klhl24, Polr2h, Dnajb11, Tbccd1, Rfc4, ENSMUSG00000116733, A230028O05Rik, Gm26569, 4632428C04Rik, Xxylt1, Bdh1, Gm15743, Tfrc, Tnk2,
Zfp148, 1700007L15Rik, Itgb5, Sec22a, Pdia5, Fam162a, Mix23, Ndufb4, Cd47, Cblb, Nxpe3, Pcnp, Arl6, 4930547E14Rik, Nrip1, Mir99ahg, Btg3, Tiam1, Sod1, Eva1c, Cfap298, ENSMUSG00000116607, Son, Gart, Donson,
Gm10785, Itsn1, Cryzl1, Vps26c, Brwd1, Lca5l, Sh3bgr, Rsph3a, Gm1604a, Mpc1, Mrpl18, Tcp1, Wdr27, 1600012H06Rik, ENSMUSG00000116851, Prdm9, Lnpep, Zfp945, Gm53023, Pdpk1, Eci1, E4f1, Pgp, Pkd1, Noxo1,
Gfer, Hagh, Fahd1, Jpt2, Lmf1, Mcrip2, Rab40c, Gm16278, Dusp1, Ergic1, Atp6v0e, Phf1, Cuta, Smim29, ENSMUSG00000116884, Gm49874, Fkbp5, Mapk14, Brpf3, Gm49864, Trp53cor1, Mtch1, Pim1, Gm26885, Sik1,
Akap8l, Zfp870, Cyp4f13, Zfp563, Zfp101, Marchf2, Kifc1, Col11a2, Gm50336, H2-DMa, Prrc2a, Gm17705, Cchcr1, Tcf19, Mrps18b, Ppp1r10, Trim26, Cd2ap, Runx2, Cdc5l, B230354K17Rik, Mrpl14, Tmem63b, F630040K05Rik, Rrp36,
Ppp2r5d, Pex6, Cnpy3, Efhb, Sh3gl1, Hdgfl2, Plin4, Tnfaip8l1, Mydgf, Ticam1, Ptprs, Safb2, Safb, Micos13, Ranbp3, Fer, A930002H24Rik, Pja2, Vapa, ENSMUSG00000073374, Tgif1, Lclat1, Ehd3, Heatr5b, Gpatch11,
Gm37555, Gm49985, Zfp36l2, Thada, Ppm1b, 1110020A21Rik, Prepl, Camkmt, Epas1, Calm2, Msh6, Bambi, Svil, Arhgap12, Kif5b, ENSMUSG00000117519, Epc1, Rock1, Riok3, Rmc1, Npc1, Osbpl1a, Trappc8, Rnf125, Sap130,
Bin1, ENSMUSG00000097413, Stard4, Nrep, Gm10549, Etf1, Matr3, Cystm1, Ankhd1, Zmat2, Pcdhgc3, Dmxl1, Tnfaip8, Tcof1, Hmgxb3, ENSMUSG00000097324, Onecut2, Fech, Nedd4l, Malt1, Tcf4, Smad4, Me2, Acaa2, ENSMUSG00000088689,
Gm23119, BC031181, Gm50313, Epg5, Rttn, Mir6359, 1810055G02Rik, Gm36608, Aldh3b1, Pcx, Rbm14, Gm21992, B4gat1, Gm50388, Syvn1, Snx15, Sf1, ENSMUSG00000079467, Fkbp2, Otub1, Zfta, Zbtb3, Sdhaf2, Cpsf7, Ddb1,
Tkfc, Pepf, Osbp, Prune2, Zfand5, Gda, Klf9, Pabir1, Zng1, Smarca2, Rfx3, Jak2, Plgrkt, Ermp1, Brd10, Gm50373, Atad1, Pank1, Tnks2, Sorbs1, Lcor, Arhgap19, Hoga1, Pi4k2a, Avpi1,
R3hcc1l, Loxl4, Erlin1, Gm50334, Sfxn3, ENSMUSG00000117848, Btrc, ENSMUSG00000114673, Hps6, Pprc1, Sufu, Arl3, Sfxn2, Cnnm2, Sfr1, Shoc2, Bbip1, Fhip2a, B230217O12Rik, Zfp950, Rpp38, Optn, Sec61a2, ENSMUSG00000085818, Usp6nl,
ENSMUSG00000118578, Pfkfb3, Il15ra, Vim, Arl5b, Nsun6, ENSMUSG00000086340, Mir7655, Pdss1, ENSMUSG00000069136, Tubb4b, Sec16a, 0610009E02Rik, Med22, Rpl7a, Gm23969, Surf4, Stkld1, Sardh, Vav2, Brd3, Ralgds, Zer1, Golga2, Swi5,
Slc25a25, Ttc16, Ptrh1, Stxbp1, Angptl2, Rabepk, Cntrl, Stom, Dab2ip, Rabgap1, Zbtb26, Zbtb6, Scai, Nr4a2, Rbms1, Cers6, Gorasp2, Gm26558, Lnpk, ENSMUSG00000087205, Hnrnpa3, Gm24574, Prkra, Ctnnd1, Cnot12,
Ptprj, Fnbp4, Acp2, ENSMUSG00000086206, Ddb2, Pex16, Cd82, Ldlrad3, Cat, Abtb2, Fbxo3, 4931422A03Rik, Kif18a, Ivd, Chac1, Chp1, Exd1, Ehd4, Ubr1, Ctdspl2, Mageb3, Shc4, Eid1, Acoxl, Zc3h8,
Ckap2l, Gm14023, Dnaaf9, Mavs, Prnp, Prn, Ankef1, Mkks, Slx4ip, Gm56450, Kif16b, Rrbp1, Zfp120, Apmap, Entpd6, Rbck1, E2f1, Pxmp4, Eif2s2, Pigu, Mir695, Trp53inp2, Trpc4ap, Mmp24os1, Rpn2,
Mroh8, Sack1d, Dhx35, Plcg1, Mybl2, ENSMUSG00000053353, Fitm2, Ccn5, Ube2c, ENSMUSG00000086453, Zswim1, Ctsa, Neurl2, Slc35h1, Stau1, Cebpb, Mims2, Gnas, Prelid3b, Taf4, 4921531C22Rik, Rps21, Mir3091, Slc2a4rg-ps, Dnajc5,
Polr3k, Pex2, Hey1, Ca13, Mtfr1, Dnajc5b, Phc3, Anxa5, 1810062G17Rik, Mir7009, Bltp1, Larp1b, Pgrmc2, Ndufc1, Naa15, Lhfpl6, Gm42901, Smad9, Serp1, Eif2a, Mbnl1, ENSMUSG00000103620, Mnd1, Gatb, ENSMUSG00000085527,
Hdgf, Lmna, Slc50a1, Cks1b, Shc1, Il6ra, Gm42809, Slc39a1, Gatad2b, ENSMUSG00000105350, Ints3, Chtop, Arnt, Adamtsl4, Ciart, Otud7b, Bola1, Txnip, Tent5c, Csde1, Nras, ENSMUSG00000085754, Rsbn1, Magi3, Mov10,
Dram2, Cept1, Strip1, ENSMUSG00000078604, Gstm7, ENSMUSG00000089664, Atxn7l2, Prpf38b, Prmt6, Snx7, Arln, 4933405D12Rik, Sec24d, Snora24, ENSMUSG00000104960, Ap1ar, Gm43653, Hadh, Kyat3, Pkn2, 9530052C20Rik, Gm43646, Lmo4, Ddah1, Ssx2ip,
Prkacb, Ifi44l, Fubp1, Dnajb4, Zzz3, Rps20, Gm24016, Plag1, Chchd7, Asph, ENSMUSG00000092724, ENSMUSG00000085558, Trp53inp1, Dpy19l4, Gem, Ripk2, Parail, Pnisr, Casp8ap2, Pm20d2, Pnrc1, Zfp292, Tzmp1, Topors, B4galt1,
Dcaf12, Myorg, Pigo, Atosb, Rusc2, Tesk1, Ccdc107, Rmrp, Gne, Grhpr, Ncbp1, Tstd2, Nr4a3, Stx17, Elp1, Abitram, Txn1, Pole3, 4933430I17Rik, Akna, Tle1, C630043F03Rik, Ttc39b, Focad, Klhl9,
Gm26566, Tusc1, 0610025J13Rik, Tm2d1, ENSMUSG00000088548, Alg6, Pgm1, Leprot, Pde4b, Cyb5rl, Mrpl37, Scp2, Osbpl9, Efcab14, Rad54l, ENSMUSG00000028698, Nasp, Plk3, Rnf220, St3gal3, Kdm4a, Nfyc, Smap2, Gm12915, AU040320,
Ncdn, Smim12, Zscan20, Yars1, S100pbp, Rbbp4, Zbtb8os, Txlna, Col16a1, ENSMUSG00000085517, Phactr4, Cnksr1, Stmn1, ENSMUSG00000092812, Clic4, Srsf10, Gale, Hnrnpr, Luzp1, Cdc42, Cda, Crocc, Cplane2, Dnajc16, Mthfr,
Clcn6, Kif1b, Park7, Vamp3, Kcnab2, Nphp4, Rer1, Morn1, Cdk11b, Gm16023, Tmem240, 1500002C15Rik, Ccnl2, Ube2j2, Sdf4, B3galt6, 9430015G10Rik, Cldn12, Abcb4, Ptpn12, Orc5, 6030443J06Rik, ENSMUSG00000106269, 5031425E22Rik, ENSMUSG00000088359,
Gm43566, Rint1, Rheb, Prkag2, Insig1, Tyms, Hadha, Hadhb, Selenoi, Khk, Nrbp1, Gm9970, Depdc5, Slbp, ENSMUSG00000106834, Add1, Mir7036b, Tbc1d14, Slc2a9, Gm43020, Anapc4, 5830416I19Rik, Klf3, ENSMUSG00000097640, ENSMUSG00000106205,
Pds5a, Atp10d, Dcun1d4, Fip1l1, Srd5a3, Cep135, Mthfd2l, Parm1, Rchy1, Thap6, Cdkl2, Shroom3, Paqr3, ENSMUSG00000089809, Enoph1, Hnrnpdl, 5430416N02Rik, ENSMUSG00000098711, ENSMUSG00000098793, Gm42690, Lin54, ENSMUSG00000088742, Cops4, ENSMUSG00000087786, Arhgap24,
Slc10a6, Nudt9, Gm43545, Zfp326, Zfp644, Gm28039, Cdc7, Gm26692, ENSMUSG00000105421, Dr1, Gtpbp6, Chfr, Mlec, Rnf10, Sirt4, Spring1, Rnft2, Trafd1, Gm42020, Tmem116, Erp29, Vps29, Rad9b, Atp2a2, Kntc1,
Rsrc2, Mphosph9, Mtrfr, Cdk2ap1, Kmt5a, Snrnp35, Tmed2, Gm42838, Sfswap, ENSMUSG00000104873, Psph, Phkg1, Vkorc1l1, Clip2, Gm42884, ENSMUSG00000072573, Limk1, Hip1, Rhbdd2, Por, Tmem120a, Mospd3, ENSMUSG00000105408, Spacdr, Ap4m1,
Mcm7, Zfp157, Zfp68, Gm42815, A430033K04Rik, Brat1, ENSMUSG00000097559, Rac1, Aimp2, ENSMUSG00000079109, Zfp655, Cdk8, Flt1, Slc46a3, Hmgb1, Pdk4, Glcci1, Mdfic, Cav2, Cav1, Capza2, Lsm8, ENSMUSG00000106874, Ing3, Cped1,
Ndufa5, Asb15, ENSMUSG00000043340, Gm42547, Snd1, Tnpo3, Smo, Cep41, Akr1b10, Bpgm, Cald1, Trim24, Luc7l2, Kdm7a, Gm49041, Ezh2, Lrrc61, Zfp775, Hnrnpa2b1, Cbx3, Creb5, Plekha8, Ggct, Mindy4, Kbtbd2,
ENSMUSG00000108080, Ppm1k, Vopp1, Gprin3, Gng12, ENSMUSG00000053442, Gadd45a, E230016M11Rik, Rmnd5a, Polr1a, Ptcd3, St3gal5, Mat2a, Particl, Retsat, Elmod3, Dnah6, Suclg1, Hk2, Pcgf1, Mob1a, Nagk, Paip2b, Tia1, Copg1,
Sec61a1, Gm44430, Gm45218, Lrig1, Kbtbd8, ENSMUSG00000085413, Eogt, Gm44065, Lmcd1, Srgap3, Gm44081, Ogg1, Gm15492, Il17rc, Brk1, Tamm41, Pparg, Erc1, Kdm5a, Gm5112, Lpcat3, Mrpl51, Ncapd2, Tigar, Clec2d,
Gabarapl1, ENSMUSG00000097675, Crebl2, Cdkn1b, Gprc5a, Emp1, Wbp11, BC049715, C2cd5, Itpr2, Stk38l, Sinhcaf, ENSMUSG00000085355, Amn1, Resf1, Cnot3, ENSMUSG00000085039, Leng1, Gm15929, Ppp6r1, Gm44878, Zfp628, Zfp444, Zfp324, Ccdc9,
Fbxo46, Relb, Zfp180, Irgq, Gm53033, Zfp574, Cic, Lipe, Bckdha, Exosc5, Axl, Sertad3, Prx, ENSMUSG00000087371, Pld3, 2310022A10Rik, Paf1, Med29, Samd4b, Gm26920, Zfp566, Tbcb, Polr2i, 1700020L13Rik, Wdr62,
Arhgap33, Lin37, Cebpg, ENSMUSG00000108333, Ccne1, Plekhf1, Zfp715, Ctu1, ENSMUSG00000108783, Mybpc2, Akt1s1, Tbc1d17, Mir707, Ap2a1, Rpl13a, Gm45713, Flt3l, Gys1, Ruvbl2, Spty2d1, Gm32031, Klf13, Lysmd4, 1700112J16Rik, Rgma,
Akap13, Aen, Ttll13, Rccd1, Ramac, Adamtsl3, Mesd, Gm49493, Ccdc89, Tmem126b, Emsy, Uvrag, Gm45185, Lipt2, Ppme1, C2cd3, ENSMUSG00000099137, Lamtor1, Tomt, Pgap2, Nup98, Trim3, Tmem41b, Wee1, Parva,
Tead1, ENSMUSG00000085945, Bmal1, Far1, Psma1, Nucb2, Ccp110, Slc68a2, Cdr2, Xpo6, Bola2, Slx1b, Mapk3, Taok2, Zfp768, Prr14, Zfp696, Bag3, 2310057M21Rik, Edrf1, Mki67, Inpp5a, Sirt3, Psmd13, Ifitm2,
Gm45717, Gatd1, Tssc4, Ing1, Tubgcp3, 4931415C17Rik, Ckap2, Vps36, Kat6a, Gtf2e2, ENSMUSG00000049476, Dctn6, Dusp4, Tusc3, Pcm1, Lrp2bp, Ankrd37, Ing2, ENSMUSG00000074357, Hpf1, Sh3rf1, Ints10, Gm10033, Zfp869, Gatad2a,
Slc25a42, Armc6, Sugp2, Upf1, Iqcn, Ocel1, Abhd8, Mrpl34, Pgls, Ap1m1, Mcm5, Smad1, Il15, Elmod2, Tecr, Dnajb1, Yju2b, Trir, Tnpo2, Vps35, Orc6, Gpt2, Tent4b, Cyld, Aktip,
Irx5, Bbs2, Mt1, Herpud1, Gm15890, Cx3cl1, Dok4, Cfap20, Dync1li2, ENSMUSG00000110630, Zdhhc1, Nutf2, ENSMUSG00000110586, Pskh1, Pdf, Nqo1, Cmtr2, St3gal2, Tmem170, Cmc2, Cenpn, Gcsh, Mlycd, Banp, Gm27011,
Ankrd11, 2810013P06Rik, Sprtn, Exoc8, Sipa1l2, Tarbp1, Endod1, Cep295, Chordc1, Fbxl12, Ubl5, Pin1, Raver1, ENSMUSG00000086016, ENSMUSG00000111497, Atg4d, Mir199a-1, Rab3d, Dpy19l1, Gm47772, Vps26b, Ncapd3, Cdon, Msantd2, Usp2,
Mcam, Hyou1, ENSMUSG00000111088, Arcn1, Pafah1b2, Acat1, Etfa, Tspan3, Gm47175, Cox5a, Bbs4, Myo9a, Senp8, Kif23, Anp32a, Smad3, Tipin, Tpm1, Fbxo9, Cilk1, Eef1a1, Ibtk, ENSMUSG00000103715, Dop1a, Snx14,
9430037G07Rik, 9330159M07Rik, Gm26611, U2surp, Gm28424, Gk5, Atp1b3, Pxylp1, Stag1, Cdv3, Nphp3, Gm33054, Dnajc13, Aste1, Nek11, Alas1, Gm33564, Acy1, Rbm15b, Mon1a, Inka1, Impdh2, Ip6k2, Slc26a6, Trex1,
Camp, Cdc25a, Dhx30, Setd2, Nradd, Cnot10, Golga4, Plcd1, Gorasp1, Ttc21a, Higd1a, ENSMUSG00000111079, Tcaim, 1110059G10Rik, Kif15, Lztfl1, Wdr45, Gm45208, Slc35a2, Hdac6, Elk1, Htatsf1, Cd99l2, F8a, Bcap31,
Abcd1, Dkc1, Tbl1x, Las1l, Pdzd11, Kif4, Ercc6l, Phka1, Ftx, Atrx, Magt1, Cenpi, Zmat1, Tbc1d8b, Ribc1, Smc1a, Tspyl2, Acot9, Eif1ax, Rbbp7, Ap1s2, Ca5b, Mrpl15, Atp6v1h, Rb1cc1,
ENSMUSG00000090031, Rrs1, ENSMUSG00000079671, Snhg6, Arfgef1, Ube2w, Gm38342, Tram2, Gm28287, Ogfrl1, Phf3, Ptpn18, Uggt1, Kansl3, Cnnm3, Actr1b, Tsga10, Gm26805, Mrps9, Tgfbrap1, AI597479, Poglut2, Ercc5, Slc40a1, Stat1,
Nab1, Ccdc150, Sf3b1, Aox1, Ndufb3, Hycc2, Cflar, Fam117b, Wdr12, Ino80d, Ino80dos, Creb1, Fzd5, Idh1, Bard1, ENSMUSG00000099707, Tmem169, Pecr, Ttll4, Zfand2b, Chpf, Tmem198, Gm5257, Epha4, Gm28386,
Cops8, Gm36970, Hdac4, Sned1, Septin2, Sept2, Gin1, Ppip5k2, Serpinb8, Tsn, Dbi, Actr3, Ubxn4, Mcm6, Yod1, Eif2d, Nucks1, Pik3c2b, Gm37368, Gm1627, Tmem183a, Klhl12, Gm37935, Ppp1r12b, Arl8a,
Rnpep, Shisa4, Ddx59, 9230116N13Rik, Uchl5, Ro60, Gm29170, Rgs2, Ptgs2, Ptgs2os, Rnf2, Dhx9, Qsox1, Tor3a, Rc3h1, Pigc, Gm38304, Fmo1, Scyl3, Gm32391, Gm32569, Sft2d2, Rxrg, Ccdc190, Uap1,
Gm37748, Nos1ap, ENSMUSG00000099119, Ppox, Pex19, Pea15a, Pigm, Tagln2, Dusp23, Drc8, Kif26b, Ahctf1, ENSMUSG00000073486, Sde2, Pycr2, Nvl, Cnih4, Dusp10, 1700056E22Rik, Hlx, Eprs1, ENSMUSG00000097261, Angel2, Ints7, Dtl,
Slc30a1, 1700034H15Rik, Gm10516, Gm37055, Sertad4, Hsd11b1, A330023F24Rik, Mthfd1l, Rab32, Ltv1, Abracl, Hbs1l, H60b, Enpp1, Gm8767, Tspyl1, Fig4, Ak9, Sesn1, ENSMUSG00000111293, Bend3, Gopc, Mcm9, Gcc2, Mcu,
ENSMUSG00000071280, Anapc16, Ascc1, Sgpl1, Gm48086, Stox1, Arid5b, Specc1l, Cabin1, Gstt2, Zfp280b, Pcnt, Slx9, Pttg1ip, Gatd3a, Trappc10, Hacl2, Bsg, Gm25794, Rnf126, Gm48495, Wdr18, Tmem259, ENSMUSG00000095615, Sbno2,
Cirbp, Pwwp3a, Apc2, ENSMUSG00000089228, Atp8b3, Ap3d1, Sppl2b, Lmnb2, Slc39a3, Thop1, Pias4, AU041133, Zfp938, Uqcc6, Glt8d2, Nfyb, Slc41a2, Nopchap1, Aldh1l2, ENSMUSG00000089451, Mterf2, Abtb3, Syn3, Ttc41, Chpt1,
Arl1, Gm4925, Bltp3b, Amdhd1, Ccdc38, Tmcc3, Eea1, Kitl, Ccdc59, Mettl25, Krr1, Yeats4, Gm48772, Cpsf6, Rap1b, Rassf3, Mon2, B4galnt1, Naca, Atp5f1b, ENSMUSG00000111947, Cs, Coq10a, Gm26347, Rab5b,
Drg1, Limk2, Smtn, Morc2a, Tug1, Tcn2, Sec14l2, Sf3a1, Ccdc157, Ewsr1, Rhbdd3, Znrf3, Ykt6, Snora9, Snhg15, Gm11992, Sun3, Pno1, Dnaaf10, Spred2, Cep68, Sertad2, Ugp2, Wdpcp, Mdh1,
Ehbp1, Gm12050, Tmem17, ENSMUSG00000092626, Xpo1, Pus10, Pex13, Vrk2, ENSMUSG00000068314, Cfap36, Gm8098, Chac2, ENSMUSG00000085772, Nprl3, Mat2b, Adra1b, Rack1, Gm25296, Mapk9, Gm26542, Hnrnph1, Adamts2, ENSMUSG00000085564, Clk4, Msantd5l,
Hnrnpab, Trappc2b, Sar1b, Xtbd1, Cdkl3, ENSMUSG00000049427, Irf1, Hint1, Ccdc69, Sparc, Galnt10, Zfp672, ENSMUSG00000087347, Gid4, Atpaf2, Shmt1, Mapk7, B9d1, ENSMUSG00000060808, Ulk2, Akap10, Lrrc75a, Mmgt2, ENSMUSG00000086677, Ndel1,
Slc25a35, Ctc1, Borcs6, ENSMUSG00000072809, 9130213A22Rik, Trp53, Mpdu1, Mir1934, Polr2a, Slc16a13, Arrb2, Med11, Slc25a11, Rnf167, ENSMUSG00000105756, Ncbp3, P2rx5, Mir6926, Sgsm2, Rilp, Ssh2, Traf4, Tlcd1, Mir7653, Supt6,
Sdf2, Slc46a1, Tmem97, Nlk, Lyrm9, Suz12, Ccl2, Ccl7, Cct6b, Zfp830, AA465934, Dusp14, Tada2a, Dhrs11, 4930502E09Rik, Ggnbp2, Usp32, Bcas3, Brip1, Brip1os, Gm11479, Dynll2, Gm11494, Nme2, Rsad1,
ENSMUSG00000089404, Pdk2, Kat7, Gm11520, Atp5mc1, Sp2, Cwc25, Lasp1, Ormdl3, Msl1, Cdc6, Fkbp10, Stat5b, Dhx8, Fzd2, Hexim1, Hexim2, Arf2, Smarcd2, Cep95, Ddx5, Axin2, Wipi1, Fam20a, Abca8b,
Ttyh2, Fdxr, Nt5c, Nup85, Mif4gd, Recql5, Sap30bp, Jmjd6, Mettl23, Mfsd11, Srsf2, Sec14l1, Tmc6, Syngr2, Tha1, Pgs1, Cyth1, Timp2, Engase, ENSMUSG00000043993, Aspscr1, Fasn, Ogfod3, Hexd, Foxk2,
Rab40b, Qtgal, Asxl2, 1110002L01Rik, Mfsd2b, Matn3, Smc6, Gen1, Gm36495, Slc66a3, ENSMUSG00000113093, Ywhaq, Gm4419, Grhl1, Klf11, Dus4l, Cog5, Dnajb9, Mir5627, Nubpl, ENSMUSG00000064489, ENSMUSG00000064663, Klhl28, Togaram1, Lrr1,
Pole2, Gm47545, 5830428M24Rik, Atl1, Map4k5, Pcnx4, Dhrs7, D830013O20Rik, Gm39473, Ppp2r5e, Plekhg3, Mir5135, Erh, Slc39a9, Srsf5, ENSMUSG00000112880, Sipa1l1, Numb, Acot2, ENSMUSG00000113776, Ahsa1, Vipas39, ENSMUSG00000106561, Galc, Gm47439,
Gm10433, Gm48296, Ppp4r3a, D130020L05Rik, Trip11, ENSMUSG00000093579, Atxn3, Tecpr2, Cinp, Zfyve21, Xrcc3, Akt1, Clba1, Ncapg2, D430020J02Rik, Sp4, Tasor2, Klf6, Wdr37, Gm48374, Tbce, Psma2, Mrpl32, Inhba, Stard3nl,
Gm42683, H1f4, Carmil1, E2f3, Dusp22, Foxf2, 1700018A04Rik, ENSMUSG00000098266, Serpinb1-ps1, Nqo2, 4930447K03Rik, Gm48703, Cdyl, Rpp40, Fars2, Lyrm4, Eef1e1, Tmem170b, Hivep1, Jarid2, Nup153, Dek, ENSMUSG00000114681, ENSMUSG00000113737, Simc1,
Rnf44, Uimc1, Rab24, Grk6, Ddx41, ENSMUSG00000114633, Caml, Ddx46, B230219D22Rik, Ubqln1, Fancc, Habp4, Zfp708, Trip13, Brd9, Arsk, Skic3, ENSMUSG00000089827, ENSMUSG00000114554, 9330111N05Rik, Gm4211, Cetn3, ENSMUSG00000097793, Serinc5, Cmya5,
Tbca, Kdg4, Ccnb1, Mast4, Dimt1, AI197445, Depdc1b, ENSMUSG00000090358, Plk2, Plpp1, Nnt, ENSMUSG00000116207, Abhd6, Acox2, Nr1d2, Rpl15, Nkiras1, Ap3m1, Il17rd, Selenok, Tkt, Nisch, Ankrd28, Galnt15, Wapl,
ENSMUSG00000115007, Ghitm, Styx, Samd4, ENSMUSG00000115100, Gm18811, 4930538L07Rik, Ap5m1, Exoc5, Naa30, Osgep, Apex1, Pip4p1, Mettl3, Pabpn1, Ngdn, ENSMUSG00000100162, Pck2, Rnf31, Psme2, Tinf2, Gm49067, Lats2, Gm49361, Zdhhc20,
Kpna3, Wdfy2, Mir8098, Ctsb, Zfp395, Ppp2r2a, Ebf2, Dock5, ENSMUSG00000114316, Dmtn, Esd, Lrch1, Rubcnl, Akap11, Sugt1, Klf5, Tbc1d4, Mbnl2, Ubac2, ENSMUSG00000102112, Ghr, Cplane1, Nadk2, Tars1, Mtmr12,
Dap, Sdc2, Mtdh, Gm34150, Gm8705, Atp6v1c1, Baalc, Gm49097, Lrp12, Oxr1, ENSMUSG00000097232, Derl1, Sack1a, 9130401M01Rik, Rnf139, Gm49356, Washc5, Nsmce2, ENSMUSG00000093387, Arc, Lynx1, Eef1d, Tigd5, Plec, Oplah,
Dgat1, Slc33a2, Txn2, Pvalb, Gm49490, Gga1, ENSMUSG00000084864, Pdxp, Gcat, Kdelr3, Ddx17, Cby1, Fam227a, Josd1, Apobec3, Cbx7, Adsl, Rbx1, Rangap1, Ccdc134, Srebf2, Smdt1, A4galt, Parvb, Gm49539,
Ppara, Gramd4, Trabd, 1810021B22Rik, Mapk12, Plxnb2, Chkb, ENSMUSG00000079242, Gm44502, Cpne8, Lrrk2, Gxylt1, ENSMUSG00000116237, Pus7l, Irak4, Lmbr1l, Tuba1c, Nckap5l, Gm16537, Tarbp2, Copz1, Naa60, Gm20695, ENSMUSG00000005983, Ift38,
ENSMUSG00000103481, Dnaja3, Anks3, Dnaaf8, Rogdi, Alg1, Eef2kmt, Atf7ip2, Gm9961, Cpped1, Marf1, Mir484, Cep20, Prkdc, Mcm4, Dgcr2, Gm20518, Prodh, Ranbp1, Trmt2a, Arvcf, Ephb3, Magef1, Vps8, Tra2b
